Organism: Mus musculus
Source: Mouse Genome Informatics, Mammalian Phenotype annotations of single-gene genotypes

Genes whose perturbation gives this phenotype (24):
- Actn2 (actinin alpha 2): Actn2<em1Kage>/Actn2<em1Kage> PMID:36899856
- Adgrl2 (adhesion G protein-coupled receptor L2): Adgrl2<tm1b(EUCOMM)Hmgu>/Adgrl2<tm1b(EUCOMM)Hmgu> PMID:31206334
- Baiap2 (brain-specific angiogenesis inhibitor 1-associated protein 2): Baiap2<Gt(XG757)Byg>/Baiap2<Gt(XG757)Byg> PMID:28067313
- Chd4 (chromodomain helicase DNA binding protein 4): Chd4<em1Flc>/Chd4<+> PMID:37254794
- Des (desmin): Des<tm1Ltho>/Des<tm1Ltho> PMID:9281443
- Fbn1 (fibrillin 1): Fbn1<Tsk>/Fbn1<+> PMID:8070538
- Gata5 (GATA binding protein 5): Gata5<tm1.2Nemr>/Gata5<tm1.2Nemr> PMID:21633169
- Gja1 (gap junction protein, alpha 1): Gja1<tm2(Gjb1)Kwi>/Gja1<tm2(Gjb1)Kwi> PMID:10996788
- Hand2 (heart and neural crest derivatives expressed 2): Hand2<tm2Eno>/Hand2<tm2Eno> PMID:19211672
- Hdac2 (histone deacetylase 2): Hdac2<tm1.2Eno>/Hdac2<tm1.2Eno> PMID:17639084
- Mapk7 (mitogen-activated protein kinase 7): Mapk7<tm1Kda>/Mapk7<tm1Kda> PMID:12093914
- Nkx2-5 (NK2 homeobox 5): Nkx2-5<tm2.1Mwc>/Nkx2-5<+> PMID:28352650; Nkx2-5<tm3.1Mwc>/Nkx2-5<+> PMID:28352650
- Pdgfb (platelet derived growth factor subunit B): Pdgfb<tm1Cbet>/Pdgfb<tm1Cbet> PMID:7958863
- Pdlim3 (PDZ and LIM domain 3): Pdlim3<tm1Krc>/Pdlim3<tm1Krc> PMID:11329061
- Pip5k1c (phosphatidylinositol-4-phosphate 5-kinase, type 1 gamma): Pip5k1c<Gt(XD096)Byg>/Pip5k1c<Gt(XD096)Byg> PMID:17609388
- Pla2g4a (phospholipase A2, group IVA (cytosolic, calcium-dependent)): Pla2g4a<tm1Jvb>/Pla2g4a<tm1Jvb> PMID:12045263
- Ramp2 (receptor (calcitonin) activity modifying protein 2): Ramp2<tm1Kmca>/Ramp2<tm1Kmca> PMID:18097475
- Ryr2 (ryanodine receptor 2, cardiac): Ryr2<tm2.1Msnr>/Ryr2<tm2.1Msnr> PMID:23666671
- Srsf5 (serine and arginine-rich splicing factor 5): Srsf5<em1Nju>/Srsf5<em1Nju> PMID:34622152
- Tdg (thymine DNA glycosylase): Tdg<tm1.1Abc>/Tdg<tm1.1Abc> PMID:21722948
- Timp4 (tissue inhibitor of metalloproteinase 4): Timp4<tm1Vuo>/Timp4<tm1Vuo> PMID:20516072
- Vcan (versican): Vcan<Tg(Hoxa1)1Chm>/Vcan<Tg(Hoxa1)1Chm> PMID:9188753
- Xirp2 (xin actin-binding repeat containing 2): Xirp2<tm1Jl>/Xirp2<tm1Jl> PMID:20360251
- Zfpm2 (zinc finger protein, multitype 2): Zfpm2<tm1Jml>/Zfpm2<tm1Jml> PMID:10888889

Further genes annotated to more specific terms (205):
Abca1, Bmp4, Ssr2, Gab1, Sos1, Lox, Adamts6, Pdgfrb, Nos3, Has2, Col1a1, Gucy1a1, Ntf3, Slco2a1, b2b2059Clo, b2b1200Clo, Matr3, Hmox1, Lrp2, b2b999Clo, Hoxa1, Hras, b2b370Clo, Fuz, Hif3a,
hph1, Ift172, Dnah5, Pdgfa, b2b227.2Clo, b2b904Clo, b2b1200.2Clo, Egr2, b2b1929Clo, Trappc10, Ppp3r1, Robo1, Sod3, b2b2187.2Clo, b2b904.2Clo, Pitx2, b2b2736Clo, Mmp21, b2b1941Clo, Adra2b, Dnah11, b2b1519Clo, Cela2a, Prrc2b, Slit3,
Ltap1, b2b2140Clo, Mospd3, b2b913Clo, Phc1, b2b2362.2Clo, Vegfb, Foxc1, b2b2153Clo, Dsg2, b2b2153.2Clo, b2b383Clo, Nek8, Hhex, Fgf9, Sc5d, Gaa, Atp13a3, Ppp1r13l, b2b227Clo, Cfc1, D930028M14Rik, Gata4, b2b520Clo, Cc2d2a,
Ada, Ngf, Mmachc, Cplane1, Hspb7, b2b2110Clo, Hectd1, Ndst1, Adora2a, b2b1511.2Clo, b2b1723Clo, Cavin1, Foxh1, Slc6a4, Epo, Opa3, S100a1, Fkbp1a, Sod2, b2b2738Clo, Vip, Ackr3, b2b1297Clo, Ldb3, Npr1,
Ndufs6, b2b1580Clo, b2b1639Clo, Flna, Capza2, Erg, b2b246Clo, b2b1594Clo, Atp2a2, Jun, Fgfrl1, Tgfb2, Hey2, Galnt1, Trappc9, Igf2r, Brd2, Hand2os1, b2b1163.2Clo, Sirt1, Mylk3, Hspg2, Ets1, Adam19, b2b1714Clo,
b2b2153.1Clo, Slit2, Adam17, Mef2a, Mapk11, Zmpste24, Hbegf, Sinhcaf, Cxcl16, Lefty2, Aplnr, Trip11, b2b2362Clo, H13, Foxj1, Rxra, Tmem67, Vgll4, Hoxa3, b2b842Clo, Gng5, b2b191Clo, Nppa, Pikfyve, Pnpla2,
Cacna1c, Pdcd1, Klf3, Nfatc1, Ltbp4, Pkd1, b2b1879Clo, Fbln5, b2b1511Clo, b2b1163Clo, Dock1, Mirc1, Plce1, Smarca4, 5430431A17Rik, Efnb2, Tnnc1, B9d2, Ntrk3, Wdpcp, b2b3121Clo, b2b1117.2Clo, Ap2b1, Cirsr, b2b773Clo,
Nipbl, Smad7, Tcf7l2, b2b1117Clo, b2b2110.2Clo, Myh10, Myoz2, Chrd, Baz1b, Wrn, Cntrl, Sema3a, Tfap2a, Edn1, Smad6, Cxcr4, Fitm2, Kif15, Isl1, Crk, Fgfr2, Ssr1, b2b2187Clo, Lmna, Pax3,
b2b918Clo, Megf8, Cav1, Rpsa, Sh3pxd2a

Phenotype: abnormal heart right ventricle morphology
any structural anomaly of the right lower chamber of the heart
Identifier: MP:0003920
Synonyms: abnormal right ventricle morphology; abnormal RV
Parent terms: is a abnormal heart ventricle morphology
Child terms with annotated genes: dilated heart right ventricle (44); absent heart right ventricle (6); heart right ventricle degeneration (1); double chambered heart right ventricle (1); abnormal heart right ventricle outflow tract morphology (66); abnormal heart right ventricle size (118); coronary-cameral fistula to heart right ventricle (2); thin right ventricle myocardium compact layer (2); abnormal heart right ventricle wall morphology (88)
